# negative regulation of brown fat cell differentiation (GO:1903444)

Organism: Homo sapiens
Source: miEAA, GO Annotations indirect mature

microRNAs (75):
- hsa-miR-103a-3p
- hsa-miR-128-3p
- hsa-miR-15a-5p
- hsa-miR-15b-5p
- hsa-miR-16-5p
- hsa-miR-1827
- hsa-miR-1910-3p
- hsa-miR-195-5p
- hsa-miR-1972
- hsa-miR-205-3p
- hsa-miR-216a-3p
- hsa-miR-219b-3p
- hsa-miR-24-3p
- hsa-miR-2467-3p
- hsa-miR-25-3p
- hsa-miR-302f
- hsa-miR-32-5p
- hsa-miR-3612
- hsa-miR-363-3p
- hsa-miR-367-3p
- hsa-miR-3681-3p
- hsa-miR-377-5p
- hsa-miR-3915
- hsa-miR-3928-3p
- hsa-miR-3942-3p
- hsa-miR-3942-5p
- hsa-miR-409-3p
- hsa-miR-424-5p
- hsa-miR-4257
- hsa-miR-4269
- hsa-miR-4284
- hsa-miR-4325
- hsa-miR-4436b-5p
- hsa-miR-455-3p
- hsa-miR-4640-5p
- hsa-miR-4645-5p
- hsa-miR-4668-5p
- hsa-miR-4673
- hsa-miR-4695-5p
- hsa-miR-4703-5p
- hsa-miR-4722-5p
- hsa-miR-4726-5p
- hsa-miR-4751
- hsa-miR-4755-3p
- hsa-miR-4768-3p
- hsa-miR-488-3p
- hsa-miR-497-5p
- hsa-miR-508-5p
- hsa-miR-548u
- hsa-miR-5582-5p
- hsa-miR-5693
- hsa-miR-6077
- hsa-miR-6086
- hsa-miR-615-3p
- hsa-miR-6499-3p
- hsa-miR-650
- hsa-miR-6511a-5p
- hsa-miR-6516-5p
- hsa-miR-653-5p
- hsa-miR-665
- hsa-miR-6715b-5p
- hsa-miR-6807-5p
- hsa-miR-6808-5p
- hsa-miR-6838-5p
- hsa-miR-6840-3p
- hsa-miR-6847-5p
- hsa-miR-6893-5p
- hsa-miR-6895-5p
- hsa-miR-7161-5p
- hsa-miR-7703
- hsa-miR-8485
- hsa-miR-92a-3p
- hsa-miR-92b-3p
- hsa-miR-940
- hsa-miR-95-5p
